Organism: Homo sapiens
Source: Probes & Drugs

Targets (5):
- CCNA2 (cyclin A2): biochemical pActivity 5.51
- CCND3 (cyclin D3): biochemical pActivity 6.22
- CDK1 (cyclin dependent kinase 1): biochemical pActivity 5.51
- CDK4 (cyclin dependent kinase 4): biochemical pActivity 9.22
- CDK6 (cyclin dependent kinase 6): biochemical pActivity 4.9

Compound: PD134507
